Organism: Dictyostelium discoideum
Source: Gene Ontology annotations
Aspect: biological process
Evidence codes: IBA biological aspect of ancestor; IEA electronic annotation; ISS sequence or structural similarity

Genes annotated directly (4):
- acad8 (acyl-CoA dehydrogenase): involved in, IEA
- hibA (3-hydroxyisobutyrate dehydrogenase): involved in, IBA; IEA
- hibch (3-hydroxyisobutyryl-Coenzyme A hydrolase): involved in, IBA; IEA
- lpd (dihydrolipoamide dehydrogenase): acts upstream of or within, ISS PMID:15003488

Genes annotated directly: involved in, IBA (6):
- bcaA (branched-chain amino acid aminotransferase)
- DDB_G0267598 (enoyl-CoA hydratase/isomerase domain-containing protein)
- DDB_G0267600 (enoyl-CoA hydratase/isomerase domain-containing protein)
- DDB_G0269756 (hypothetical protein)
- DDB_G0287741 (enoyl-CoA hydratase/isomerase domain-containing protein)
- mmsdh (methylmalonate-semialdehyde dehydrogenase)

GO term: L-valine catabolic process
The chemical reactions and pathways resulting in the breakdown of L-valine.
Identifier: GO:0006574
Synonyms: valine breakdown; valine catabolism; valine degradation
Parent terms: is a branched-chain amino acid catabolic process; is a proteinogenic amino acid catabolic process
